GO0030048 actin filament based movement
Mus musculus, miEAA, miRWalk GO mature

microRNAs (16):
- mmu-miR-124-3p
- mmu-miR-15a-5p
- mmu-miR-181a-5p
- mmu-miR-190a-5p
- mmu-miR-19b-3p
- mmu-miR-1a-3p
- mmu-miR-223-3p
- mmu-miR-24-3p
- mmu-miR-26a-5p
- mmu-miR-301b-3p
- mmu-miR-30e-5p
- mmu-miR-324-3p
- mmu-miR-340-5p
- mmu-miR-541-5p
- mmu-miR-758-3p
- mmu-miR-9-5p
